aldehyde dehydrogenase (NAD+) activity
Candida albicans SC5314, Gene Ontology annotations

Catalysis of the reaction: an aldehyde + H2O + NAD+ = a carboxylate + 2 H+ + NADH.

Identifier: GO:0004029
Parent terms: is a aldehyde dehydrogenase [NAD(P)+] activity
Child terms with annotated genes: L-glutamate gamma-semialdehyde dehydrogenase (NAD+) activity (1); succinate-semialdehyde dehydrogenase (NAD+) activity (3)
Aspect: molecular function
Evidence codes: IBA biological aspect of ancestor; IMP mutant phenotype

Genes annotated directly (1):
- CAALFM_CR04870CA (uncharacterized protein): enables, IMP PMID:19289605; IBA

Genes annotated directly: enables, IBA (4):
- ALD5 (aldehyde dehydrogenase (NAD(P)(+)))
- CAALFM_C100410CA (hexadecenal dehydrogenase)
- CAALFM_C702010CA (uncharacterized protein)
- MSC7 (meiotic recombination directing protein)

Further genes annotated to more specific terms (4):
PUT2 CAALFM_C103440CA CAALFM_C303470WA UGA2
